Compound: PD234835
Species: Homo sapiens
Database: Probes & Drugs

Targets (11):
- DYRK1A (dual specificity tyrosine phosphorylation regulated kinase 1A): biochemical pActivity 5.15
- FBXO3 (F-box protein 3): biochemical pActivity 4.75
- FFP: biochemical pActivity 4.25
- KDM4E (lysine demethylase 4E): biochemical pActivity 4.6
- MAPT (microtubule associated protein tau): biochemical pActivity 4.45
- NPC1 (NPC intracellular cholesterol transporter 1): biochemical pActivity 5.65
- PHKA2 (phosphorylase kinase regulatory subunit alpha 2): biochemical pActivity 4.85
- PKM (pyruvate kinase M1/2): biochemical pActivity 4.45
- RAB9A (RAB9A, member RAS oncogene family): biochemical pActivity 5.55
- REP: covalent
- RORC (RAR related orphan receptor C): biochemical pActivity 4.8
